Organism: Homo sapiens
Source: miEAA, GO Annotations indirect mature

microRNAs (33):
hsa-miR-6128 hsa-miR-124-3p hsa-miR-3688-3p hsa-miR-6132 hsa-miR-3118 hsa-miR-134-5p hsa-miR-8055 hsa-miR-6124 hsa-miR-548e-5p hsa-miR-6836-5p hsa-miR-3148 hsa-miR-5002-3p hsa-miR-6807-5p hsa-miR-625-3p hsa-miR-875-3p hsa-miR-127-3p hsa-miR-30a-3p hsa-miR-6722-3p hsa-miR-1299 hsa-miR-320a-3p hsa-miR-4418 hsa-let-7c-5p hsa-miR-509-5p hsa-miR-1909-3p hsa-miR-509-3-5p
hsa-miR-1205 hsa-miR-335-5p hsa-miR-320c hsa-miR-3121-5p hsa-miR-3156-5p hsa-miR-125a-3p hsa-miR-214-3p hsa-miR-93-5p

microRNA set: positive regulation of vascular wound healing (GO:0035470)
